Relations of Homo sapiens CCDC88B in curated interaction databases, through Pathway Commons

CCDC88B interacts with AIRIM (IntAct/BioGRID) [PMID 32296183]; BEX2 (IntAct/BioGRID) [PMID 32296183]; CARD9 (IntAct/BioGRID) [PMID 32296183]; CCHCR1 (IntAct/BioGRID) [PMID 32296183]; CDC73 (BioGRID) [PMID 27462432]; CDK18 (IntAct/BioGRID) [PMID 32296183]; CWF19L2 (IntAct/BioGRID) [PMID 32296183]; DEF6 (IntAct/BioGRID) [PMID 32296183]; DTNB (IntAct/BioGRID) [PMID 32296183]; EXOSC5 (IntAct/BioGRID) [PMID 32296183]; FAM161A (IntAct/BioGRID) [PMID 32296183]; FAM161B (IntAct/BioGRID) [PMID 32296183]; GEM (IntAct/BioGRID) [PMID 32296183]; HCK (IntAct/BioGRID) [PMID 32296183]; HOXB5 (IntAct/BioGRID) [PMID 32296183]; JAKMIP2 (IntAct/BioGRID) [PMID 32296183]; KANK2 (IntAct/BioGRID) [PMID 32296183]; KRT27 (BioGRID) [PMID 33961781]; LMNB1 (IntAct/BioGRID) [PMID 32296183]; LMNB2 (IntAct/BioGRID) [PMID 32296183]; LMO1 (IntAct/BioGRID) [PMID 32296183]; LNX1 (IntAct/BioGRID) [PMID 32296183]; NME7 (IntAct/BioGRID) [PMID 32296183]; PBX2 (BIND/IntAct/HPRD) [PMID 14667819]; PIN1 (IntAct/BioGRID) [PMID 32296183].
CCDC88B interacts with PLEKHA5 (IntAct/BioGRID) [PMID 20936779]; PPP1R18 (IntAct/BioGRID) [PMID 32296183]; RALBP1 (IntAct/BioGRID) [PMID 32296183]; RBM7 (IntAct/BioGRID) [PMID 32296183]; RIGI (BioGRID) [PMID 32513696]; RINT1 (IntAct/BioGRID) [PMID 32296183]; SH2D4A (IntAct/BioGRID) [PMID 32296183]; SH3KBP1 (IntAct/BioGRID) [PMID 32296183]; SRPK2 (BioGRID) [PMID 26167880]; TBC1D22B (IntAct/BioGRID) [PMID 32296183]; TRAF3IP3 (IntAct/BioGRID) [PMID 32296183]; TSC1 (IntAct/BioGRID) [PMID 21653829]; TSG101 (IntAct/BioGRID) [PMID 32296183]; TSGA10 (IntAct/BioGRID) [PMID 32296183]; TSGA10IP (IntAct/BioGRID) [PMID 32296183]; TSHZ2 (IntAct/BioGRID) [PMID 32296183]; TXLNB (IntAct/BioGRID) [PMID 32296183]; USP2 (IntAct/BioGRID) [PMID 32296183]; ZC2HC1C (IntAct/BioGRID) [PMID 32296183].